# MAP2K3 (mitogen-activated protein kinase kinase 3)

Organism: Homo sapiens
Source: KEA3, STRING library
Content: functional partners from STRING

Associated proteins (814):
PMS2 UBE2G1 CYLD CDKN2B PDIK1L TNFAIP3 FYN BAIAP2 COPS2 OSM SMURF2 CASP8 STAT5A TICAM1 PDCD10 CXCL8 GAPDH ZFP36 RABEPK LANCL2 MAPK1 RPS6KA5 MPC1 ACTN4 CARM1
CD86 CDK5 PICK1 DUSP12 GSK3B GRIN1 DDX41 IL10 CRLF3 APPL1 RRAD PTPRR EIF4E NF1 SLC39A7 IL1A NFKBIA RASSF7 PIK3R1 SLC25A37 KAT2A DCC ARHGDIA CEBPB CAMK1D
CDK10 MKNK1 SRF CDKN2A ATF1 COPZ2 GNA15 CTLA4 ANAPC15 FGFR4 TLR9 MAPK12 SGK2 INS MYD88 CDC25B NFKB2 ITIH3 VAV1 NOS2 TRAF2 DAXX NOTCH1 SOD2 TLR10
TAC1 NLRP3 CYFIP1 CCDC137 STK38 MRPS7 SMAD4 IPO7 GNAS RPS6KB2 ANGPTL6 HSPB1 NOX3 RIPK3 MAP2K5 IRAK3 PIM1 CXCL11 SNCA GRIN2B CAMK1G FOXO3 LYN BCL10 SHC1
CAMK2D VEGFA TRAFD1 CPEB4 TFRC PLA2G4A AKAP8L SOD1 UBE2N ALDH7A1 GLRA2 LGALS4 FBXO42 ABI1 BMP4 SNAI1 ITPKC PEBP1 DUSP5 CREB1 CCL5 RASD1 ZNF622 SLC48A1 SPAG9
MMP2 NOS3 ARFIP2 PPM1A WASF1 ARHGAP24 RHOC NATD1 CHUK FASLG TCEANC2 TIRAP PLAU HNRNPU PIM2 PF4 CDC25C LMNA TOLLIP WASL TNFSF8 RIPK1 KSR1 NOS1 RASGRP1
A1BG-AS1 PLG CDKL4 NRAS H2AX CD44 DAPK2 MAPK8IP1 IRAK4 ANTXR1 ATF2 SERPINE1 TNFSF11 DUSP6 RASSF1 CDKN2C STK17A SIK1 MAP3K6 RHOA MINK1 LANCL1 IL13 NPDC1 MAP3K3
TGFB1 SMAD5 CDK2 DUSP19 NT5DC4 NF2 IL18 MAP3K5 HPGDS NFKBIB IKBKB ARHGEF7 DDIT3 IL1R1 CSF1 RIPK2 PTK2B POU6F2 ATG3 IRAK2 ARF6 GPX1 PI3 ESR1 CPSF4L
SLC4A2 TMEM68 NEK3 EPOR TLR5 RPS5 REL NOD2 TRAF3 SPP1 MAPKAPK5 TSSK4 VARS1 RPS6KA3 CNGA2 PKN1 MAP3K20 PPM1L DECR1 MYC MSN RAF1 ERBB2 RAC2 TXN
NFIC SGK1 ACTB AURKB AKAP13 HMOX2 DAP ATF6 DYRK1B TNFRSF13C POLR3C NUAK2 SUCLG1 TLR6 GLRX TNIP2 POU6F1 MLX CAT CALML6 PTPRA WDTC1 KIF9 EEF2 ELK1
MYOD1 ZNF410 SIRT1 H3-7 RELA OTOG FURIN LRRK1 NCKAP1 LANCL3 PNCK LCK UBTF RPS6KB1 MEF2A COX19 DUSP4 NFATC1 MAP3K13 SHARPIN CCDC13 PIK3CA KIF6 PTEN ABI2
MAP3K1 SUCLA2 DUSP7 ATP6V0C SMURF1 MCL1 CDKN1A ATM PABIR3 LEMD3 ERLIN1 UNG NUDT17 PRDX2 IRF3 TNF MUC5AC CCN1 CXCR3 RAP1A TNIK OR5AR1 MSTN IP6K2 TMC1
EDN1 MEF2C MAP4K4 PSMC6 UBE2D3 INPP5E RPS6KA1 MLF2 NPIPB5 TLR4 TLR2 LATS2 MAPK10 ULK3 RAP1B SGK3 IP6K1 PRDX1 FUS DOCK1 PTPA MAD1L1 MYL2 GULP1 PFKFB3
SNRPB PHKG1 PLXNB1 DAPK3 PTPN1 PLCB2 CTSL NFATC2 CDK9 MAP3K12 PARP1 JUNB BATF KRIT1 PAK1 MAPK11 PHKG2 APAF1 ADGRB1 TAOK1 HDGF MAP3K4 CSNK2A2 IL4 BRAF
GNGT1 IFT122 HSPA5 UBE2R2 CARD19 CYFIP2 PLAUR CDK4 OXSR1 CCNB1 PRKAA1 FPR1 MET MAP3K7 RHO STK38L MKKS TEN1-CDK3 COPZ1 DHRS12 SMAD3 RND1 CAMK1 MAD2L1 BIRC2
BCL2L1 NUP153 ARRB1 CDK7 MAPK14 APBA2 AKT1 ELAVL1 NR3C2 MMP3 HSPA4 CDK15 GAK TSSK2 S100A11 PLEK RSU1 SMAD7 VARS2 STK17B CD28 TNFRSF1A CD40 REM1 HSP90AA1
CHD1L CDH1 IGF1 IKBKG GNB1 SULT2B1 IKBKE DSCR8 NFE2 DUSP22 TBP GNAO1 MAPK3 DUSP1 ATP7B KLHDC10 TMEM11 CDK3 IFNB1 ICAM1 SRC NEK2 OCRL YWHAE TLR3
NYAP2 MAP2K1 TNFRSF13B CDC42 MAP3K2 ATP1A3 MAPK13 PCBD2 STK11 FN1 DUSP16 CXCL10 TLR1 GLUL S100B HIF1A RELB TNFSF13B AURKA IRS1 BRK1 GALNT7 GDF11 UBA2 PTPN11
CCL2 SMAD1 MAP3K8 BAX ATP1A2 ACTBL2 SMAD9 ITGB1 DUOX1 SMAD2 KDELR2 FAM161A FBXO32 CNGA3 PDPK1 SNX16 STAT6 MAPK4 KCNJ12 TADA2A PCMT1 TFAP2C CTNNB1 ZFTRAF1 NPHS1
PLCD1 PPM1D PCMTD2 RND3 USP6NL FGF2 CD8A DEK DLK1 EHBP1L1 NFATC3 ERLIN2 CDKL1 POTEF LCT KRAS SMN1 CYBB CREBBP KLHDC9 TLR7 GALK2 CDK16 ATF4 STK16
ARAF ATF7 NOX4 BECN1 MBP SETD2 CAV1 MPO PRKAA2 STYXL1 TRH CFLAR CARD11 ARPC1A GADD45G EPHA2 FOXO1 GLRA1 CXCR4 P2RX1 PTPN7 PRKCD CAMK2A PTPN13 IP6K3
DCTN1 MAPK15 MKNK2 IRF1 RAPGEF3 STK32A NFE2L1 SYNJ2 ACTG1 CBLC LY96 CDKL2 PDGFRA CAMK4 PXN XIAP NIM1K RNF138 MMP9 MAPKAPK3 CHEK2 NFAT5 TAB1 TAOK2 FOSB
SRRM1 DHRS7B MAP2K2 ANTXR2 SPRY2 BAK1 CXCL1 NFKBIL1 MAP3K15 AAK1 NOD1 TMEM225 TSSK6 DUSP10 BUB1B PTGS2 BLK SRXN1 CCM2 ALB TBPL2 AKT3 TNFRSF1B MYLK4 TRAF7
PPP4R3A SIAH1 DDX52 JUN TGM6 AKT2 PSKH2 LPXN GRB2 NCK1 AURKC CAMK2G IPMK UBE2V1 CNGA1 TRAF4 SMAD6 HCK PPP4R3B STK26 EGF ARHGAP1 MDK NT5C2 KLHDC1
IGFBP3 CASP3 TLR8 MAP3K11 CDK17 CDC34 CHEK1 TAOK3 TP53 ZMPSTE24 CANX MARK1 KAT5 EPS8 PRKACG MGAM BDNF GLRA4 KLF1 PAK4 NGF TSSK3 FADD PPM1B CEBPA
CCND1 CDKN1B FBXO25 RNF151 ATP7A SHMT1 FZR1 NGFR TSSK1B PPP5C NOX1 PRKACA HSPB2 FAS EGR1 MAPK8IP2 WASF2 RACK1 CDK1 RUNX2 PRDX6 CDK6 CXCL9 ATP1A1 MMP1
IRF7 CASP7 WAS DRG2 AKR1B1 FOS KIF1C PLCD3 ITPKB GNG8 NCF2 DUOX2 NFATC4 NOX5 EZR CYCS SOS1 MAP3K21 CDH2 TXNIP FOSL1 KPNA3 GALNT15 BCL2L11 IVL
STAT1 IL1RN ITGB1BP1 TBK1 DIABLO SUGT1 SIAH3 NMB KLHDC2 EGFR ITIH1 EPO STK25 TAB3 LRCH1 MAPKAPK2 FOSL2 PABIR1 CDC25A RPS6KA4 SARM1 RHOB CASP1 MAPK6 RAC3
TERT PCMTD1 ATF3 PPRC1 PAK2 BNIP2 ZNF33A ARRB2 HNF1A TMCO5A PPM1N HSPB3 CD4 HNRNPA1 MAPK9 NRBP1 MAP3K10 DUSP14 JUND HMOX1 PRKX DUSP9 DRC3 SDF4 MAP2K6
CUL3 STAT3 NUAK1 EIF4EBP1 RAB44 MAX PIM3 BIRC3 PABIR2 CASP9 TRAF6 NEK6 IL17A KIF1A GADD45B STK39 IL6 BMP2 COPS3 IL2 PAK3 CD80 FCGBP CTH RASGRP4
LRRK2 MAPK8 GADD45A PRKACB MXI1 PDCD4 TTYH3 RRAS2 ELMO2 IL1B YAP1 CCND2 DUSP8 TIMP1 PSMD6 SCRIB ANXA5 TEAD2 MAP3K9 TP53I11 CDK18 ACTN1 CSF2 GLRA3 MDM2
MAPK7 TRADD PTS PLK3 RHOG SDHC NTN1 TAB2 AGTR1 NPIPB4 IRAK1 ZYX TTYH2 PKMYT1 IFNG UBA7 CCN2 NFKB1 ADIPOQ PSMD11 RAC1 BCL3 UNK DUSP2 SIAH2
NFE2L2 HRAS MOS MAPK8IP3 LZTR1 STK24 CAMK2B PSKH1 RAB5A TNS1 PTPN21 ANGPT1 MMP13 MTOR
